Organism: Sus scrofa
Source: TISSUES (Jensen lab), knowledge channel; confidence from 1 to 5
Aspect: BrendaTissueOBO

Genes annotated directly (1):
- ST3GAL1 (ST3 beta-galactoside alpha-2,3-sialyltransferase 1): confidence 4, UniProtKB-RC

Further genes annotated to more specific terms (6):
TNC ICMT CAT RPL22 FUT2 SAL1

Term: salivary gland
The glands of the oral cavity whose combined secretion constitutes the saliva.
Identifier: BTO:0001203
Parent terms: is a exocrine gland; part of mouth
Child terms with annotated genes: submandibular gland (6)
